GO term: (2E,6E)-farnesyl diphosphate synthase activity
Species: Schizosaccharomyces pombe
Database: Gene Ontology annotations
Description: Catalysis of the reaction: (2E)-geranyl diphosphate + isopentenyl diphosphate = (2E,6E)-farnesyl diphosphate + diphosphate.
Identifier: GO:0004337
Synonyms: farnesyl diphosphate synthase activity; farnesyl pyrophosphate synthetase activity; farnesyl-diphosphate synthase activity; geranyltranstransferase activity
Parent terms: is a prenyl diphosphate synthase activity
Aspect: molecular function
Evidence codes: IBA biological aspect of ancestor; IDA direct assay; IEA electronic annotation

Genes annotated directly (2):
- fps1 (geranyltranstransferase Fps1): enables, IDA (part of obsolete farnesyl diphosphate biosynthetic process, mevalonate pathway) PMID:17596513; IEA; IBA
- spo9 (ER farnesyl pyrophosphate synthetase Erg20): enables, IEA; IBA
